Nuclear Chromosome (GO:0000228)
Homo sapiens, Enrichr library GO Cellular Component 2026

Set type: genes annotated to a Gene Ontology cellular component
Resource: http://www.geneontology.org/

Genes (99):
- REC114 (REC114 meiotic recombination protein)
- YY1AP1 (YY1 associated protein 1)
- RGS12 (regulator of G protein signaling 12)
- TRRAP (transformation/transcription domain associated protein)
- INO80C (INO80 complex subunit C)
- BRD8 (bromodomain containing 8)
- ACTR8 (actin related protein 8)
- DMAP1 (DNA methyltransferase 1 associated protein 1)
- UCHL5 (ubiquitin C-terminal hydrolase L5)
- ANP32E (acidic nuclear phosphoprotein 32 family member E)
- SPIDR (scaffold protein involved in DNA repair)
- MCM3 (minichromosome maintenance complex component 3)
- HDAC8 (histone deacetylase 8)
- EP400 (E1A binding protein p400)
- BAZ1A (bromodomain adjacent to zinc finger domain 1A)
- MEI4 (meiotic double-stranded break formation protein 4)
- NCAPD2 (non-SMC condensin I complex subunit D2)
- SETX (senataxin)
- CHD1 (chromodomain helicase DNA binding protein 1)
- TERF2IP (TERF2 interacting protein)
- TOP2A (DNA topoisomerase II alpha)
- EXOSC9 (exosome component 9)
- MACROH2A1 (macroH2A.1 histone)
- SMCHD1 (structural maintenance of chromosomes flexible hinge domain containing 1)
- RRS1 (regulator of ribosome synthesis 1)
- DMC1 (DNA meiotic recombinase 1)
- SYCE1 (synaptonemal complex central element protein 1)
- GINS1 (GINS complex subunit 1)
- HMGA2 (high mobility group AT-hook 2)
- RUVBL2 (RuvB like AAA ATPase 2)
- IK (IK cytokine)
- PBRM1 (polybromo 1)
- MCM5 (minichromosome maintenance complex component 5)
- H2AZ1 (H2A.Z variant histone 1)
- MCM4 (minichromosome maintenance complex component 4)
- SUV39H1 (SUV39H1 histone lysine methyltransferase)
- SPO11 (SPO11 initiator of meiotic double strand breaks)
- SMC2 (structural maintenance of chromosomes 2)
- BIRC5 (baculoviral IAP repeat containing 5)
- FIGNL1 (fidgetin like 1)
- MCM2 (minichromosome maintenance complex component 2)
- GINS4 (GINS complex subunit 4)
- SMARCE1 (SWI/SNF related BAF chromatin remodeling complex subunit E1)
- YY1 (YY1 transcription factor)
- INO80B (INO80 complex subunit B)
- ACTR5 (actin related protein 5)
- BLM (BLM RecQ like helicase)
- MACROH2A2 (macroH2A.2 histone)
- SYCP3 (synaptonemal complex protein 3)
- GINS3 (GINS complex subunit 3)
- SYCP2 (synaptonemal complex protein 2)
- CHMP1A (charged multivesicular body protein 1A)
- MCM7 (minichromosome maintenance complex component 7)
- MCRS1 (microspherule protein 1)
- KAT5 (lysine acetyltransferase 5)
- EME1 (essential meiotic structure-specific endonuclease 1)
- NIFK (nucleolar protein interacting with the FHA domain of MKI67)
- INO80E (INO80 complex subunit E)
- TOP1 (DNA topoisomerase I)
- TUBG1 (tubulin gamma 1)
- KIFAP3 (kinesin associated protein 3)
- CHEK1 (checkpoint kinase 1)
- LRPPRC (leucine rich pentatricopeptide repeat containing)
- SFR1 (SWI5 dependent homologous recombination repair protein 1)
- SYCP1 (synaptonemal complex protein 1)
- RAD50 (RAD50 double strand break repair protein)
- SLX4 (SLX4 structure-specific endonuclease subunit)
- SLX1A (structure-specific endonuclease subunit SLX1A)
- ACTR6 (actin related protein 6)
- LRIF1 (ligand dependent nuclear receptor interacting factor 1)
- HNRNPU (heterogeneous nuclear ribonucleoprotein U)
- SHOC1 (shortage in chiasmata 1)
- MCM6 (minichromosome maintenance complex component 6)
- NFRKB (nuclear factor related to kappaB binding protein)
- RCC1 (regulator of chromosome condensation 1)
- SRCAP (Snf2 related CREBBP activator protein)
- P3H4 (prolyl 3-hydroxylase family member 4 (inactive))
- NOL6 (nucleolar protein 6)
- JUN (Jun proto-oncogene, AP-1 transcription factor subunit)
- ACTL6A (actin like 6A)
- GINS2 (GINS complex subunit 2)
- TFPT (TCF3 fusion partner)
- BRD4 (bromodomain containing 4)
- SWI5 (SWI5 homologous recombination repair protein)
- VPS72 (vacuolar protein sorting 72 homolog)
- RAD51 (RAD51 recombinase)
- PSMC3IP (PSMC3 interacting protein)
- SYCE2 (synaptonemal complex central element protein 2)
- SMC1A (structural maintenance of chromosomes 1A)
- TTN (titin)
- SYCE3 (synaptonemal complex central element protein 3)
- RUVBL1 (RuvB like AAA ATPase 1)
- IHO1 (interactor of HORMAD1 1)
- CFDP1 (chromatin remodeling protein CFDP1)
- ING3 (inhibitor of growth family member 3)
- INO80 (INO80 complex ATPase subunit)
- PINX1 (PIN2 (TERF1) interacting telomerase inhibitor 1)
- ZNHIT1 (zinc finger HIT-type containing 1)
- TEX12 (testis expressed 12)
